Pathway: Pentose Phosphate Pathway
Species: Homo sapiens
Database: SMPDB, Enrichment Map gene sets
Identifier: SMP0000031

Genes (15):
- ALDOA (aldolase, fructose-bisphosphate A)
- DERA (deoxyribose-phosphate aldolase)
- FBP1 (fructose-bisphosphatase 1)
- G6PD (glucose-6-phosphate dehydrogenase)
- GPI (glucose-6-phosphate isomerase)
- PFKL (phosphofructokinase, liver type)
- PGD (phosphogluconate dehydrogenase)
- PGLS (6-phosphogluconolactonase)
- PGM1 (phosphoglucomutase 1)
- PRPS1L1 (phosphoribosyl pyrophosphate synthetase 1 like 1)
- RBKS (ribokinase)
- RPE (ribulose-5-phosphate-3-epimerase)
- RPIA (ribose 5-phosphate isomerase A)
- TALDO1 (transaldolase 1)
- TKT (transketolase)
